GO term: cytidine transmembrane transporter activity
Species: Macaca mulatta
Database: Gene Ontology annotations
Description: Enables the transfer of cytidine, cytosine riboside, from one side of a membrane to the other.
Identifier: GO:0015212
Parent terms: is a pyrimidine nucleoside transmembrane transporter activity
Aspect: molecular function
Evidence codes: IEA electronic annotation

Genes annotated directly (2):
- SLC29A2 (solute carrier family 29 member 2): enables, IEA
- SLC29A3 (solute carrier family 29 member 3): enables, IEA
